Phenotype: RNA accumulation: normal
Species: Saccharomyces cerevisiae S288C
Database: Saccharomyces Genome Database phenotype annotations
Description: Abundance of a specified RNA or class of RNAs.

Genes whose perturbation gives this phenotype (17):
- DIP2 (snoRNA-binding rRNA-processing protein DIP2): repressible, classical genetics PMID:15489292
- HSF1 (stress-responsive transcription factor HSF1): activation, classical genetics PMID:18323774
- NOP14 (snoRNA-binding rRNA-processing protein NOP14): repressible, classical genetics PMID:15489292
- PET18 (Pet18p): null, classical genetics, 4.6 kb LA-dsRNA virus is maintained normally PMID:12684875
- PWP2 (snoRNA-binding rRNA-processing protein PWP2): repressible, classical genetics PMID:15489292
- RPM2 (ribonuclease P): reduction of function, classical genetics PMID:11404323
- RRP5 (Rrp5p): null, classical genetics PMID:8896463
- RRP6 (exosome nuclease subunit RRP6): reduction of function, classical genetics, 3' end formation for snRNAs also normal PMID:18940861
- SAS10 (rRNA-processing protein SAS10): repressible, classical genetics PMID:15489292
- SEC65 (RNA-binding signal recognition particle subunit SEC65): null, classical genetics PMID:7925282
- SRP54 (RNA-binding signal recognition particle subunit SRP54): null, classical genetics PMID:7925282
- STB1 (Stb1p): null, classical genetics, alpha-factor block release, peak levels 20-30 minutes post release are normal PMID:18794370
- UTP11 (rRNA-processing protein UTP11): repressible, classical genetics PMID:15489292
- UTP13 (U3 snoRNA-associated protein UTP13): repressible, classical genetics PMID:15489292
- UTP14 (Utp14p): repressible, classical genetics PMID:15489292
- UTP6 (snoRNA-binding rRNA-processing protein UTP6): repressible, classical genetics PMID:15489292
- UTP7 (Utp7p): repressible, classical genetics PMID:15489292
